Phenotype: l-LNv neuron
Species: Drosophila melanogaster
Database: FlyBase phenotype annotations (phenotypic class, or the anatomical structure affected)
Description: Neuron of the period-expressing LNv cluster of the adult brain, with a large cell body and generally located more dorsally than the s-LNv neurons (Helfrich-Forster, 1998). There are four of these cells per hemisphere, all of which express Pdf (Helfrich-Forster et al., 2007). These neurons send dendrites through the posterior optic commissure to the contralateral optic lobe, where a few short fibers terminate in the accessory medulla, but most arborize extensively in the medulla itself (Helfrich-Forster, 2005; Helfrich-Forster et al., 2007). These arborizations in the medulla are associated with varicosities. These cells also project to the ipsilateral (adjacent) accessory medulla and its ventral extension, where they arborize extensively.
Identifier: FBbt:00003763
Synonyms: l-LNv; l-vLN; large LNv; large pigment-dispersing hormone-immunoreactive neuron close to medulla; lLNv
Parent terms: is a LN Pdf neuron; is a LNv neuron

Genes whose perturbation gives this phenotype (8):
- Pink1 (PTEN-induced putative kinase 1): Pink1<B9> (adult stage) PMID:28435104
- Rh7 (Rhodopsin 7): Rh7<1> (adult stage) PMID:28489826
- Nlg4 (Neuroligin 4): Nlg4<LL01874> PMID:24068821
- mt:ATPase6 (mitochondrial ATPase subunit 6): mt:ATPase6<1> (adult stage) PMID:30868108
- Fer2 (48 related 2): Fer2<e03248> PMID:19966839
- cry (cryptochrome): cry<01> (conditional) PMID:31659046; cry<02> (adult stage) PMID:27821737; cry<01> (adult stage) PMID:28489826
- Fbxl4 (F box and leucine-rich-repeat gene 4): Fbxl4<Δ45> (adult stage) PMID:29174887
- disco (disconnected): disco<1> (P-stage) PMID:9087517
